Organism: Homo sapiens
Source: Harmonizome dataset DISEASES Text-mining Gene-Disease Association Evidence Scores 2025
Set type: disease
Association: gene-disease associations from automated text-mining of biomedical literature
Measurement: association by text-mining

Genes (244):
CTNS, SLC66A1, LRP2, CLCN5, CUBN, SHPK, OCRL, CLN3, TFEB, SLC17A5, MFSD12, YBX3, SLC34A1, ESPN, MCOLN1, VNN1, VNN2, SLC34A3, GLA, SQSTM1, RAB11A, FGF23, NPC1, LAMP2, LAMP1,
CFTR, AQP2, CYP4V2, IDUA, CHIT1, SGSH, ALB, NPHS2, PPT1, PTH, UMOD, ATP6V1B1, NPC2, DNAH8, DYNC1LI2, ADO, MTOR, PSMA7, SLC3A1, COL4A5, NPHS1, BECN1, UBIAD1, KCNJ1, IDS,
RILP, HGSNAT, MANBA, AMBP, EMP1, TRPV1, SLC12A3, NLRP2, PHEX, ATP6V0A4, AVPR2, TPP1, CST3, TMEM192, GC, HSPA8, RAB27A, NAGLU, RRAGC, APOL1, CD2AP, SLC12A1, SLC7A9, REN, PSAPL1,
CLCN7, CTSD, CLCNKB, PSAP, RRAGA, SLC66A2, C2orf80, COL4A3, ENPP1, ARSA, CTSA, SMPD1, RPTOR, GNA12, WDR72, MAN2B1, CTSS, SLC9A3, ACE, SLC4A1, AMN, CCDC163, EVI5L, GATM, ATP12A,
ATP4A, GLB1, CLN6, MFSD8, GGTLC2, ARL6, AGXT, NAGA, PODXL, SYNPO, SLC38A9, LCAT, ACTN4, CLN8, TJP1, SLC4A4, INS, ETHE1, SUOX, EHHADH, DNAJC5, AVP, HAVCR1, GAST, CD63,
TCIRG1, FBXL4, CTSB, CTH, MPDU1, RRAGD, EPG5, IL1B, CHST6, FAM20C, PAX2, FCHSD1, MAP1LC3B, TALDO1, KLHL3, B2M, DMP1, MGAM, WDR41, COL4A4, GALC, SI, TG, GALNS, IGF1,
AQP1, TFE3, KL, FUCA1, LIPA, TMEM26, WT1, BSND, ATG5, SCNN1G, OSTM1, MYO1E, CBS, SLC5A2, EEA1, CDO1, ULK1, CLDN19, CASP3, EEF1A1, GRHPR, ATG12, PKHD1, CITED1, SLC36A1,
ATP7B, FRMD3, OGA, GAPDH, SMCR8, KRT3, ATP6V0A1, TPCN2, GPX2, PIKFYVE, LMX1B, GPX5, GPX8, GUSB, GPX7, RAB5A, RUMY2, EEF1A2, ALDH3A2, CASP4, GPX6, ATG7, TRPC6, GPX3, SCPEP1,
SUMF1, VPS35, CASR, CTSF, NPHP1, LCN2, ATG9B, CARS1, WNK4, EGF, FXN, TGFBI, MCC, TGFB1, AGT, HYAL1, HTT, AP1G2, CLDN16, RAB11FIP3, STX7, TNF, COQ8B, ALDH5A1, ACP5,
GH2, COQ6, IL6, SLC4A11, HSPA4, SLC7A13, FOXI1, TSG101, RAB11FIP4, ACTB, UNC13D, KCNJ10, AP3S2, IGF2R, COQ2, SLC22A12, RRAGB, AP3B1, SYT7

Gene list: Cystinosis
